# Pheochromocytoma

Organism: Homo sapiens
Source: DisGeNET, all sources
Class: Neoplastic Process

Score 0.3 or more (19):
RET, MAX, SDHB, SDHD, VHL, TMEM127, GDNF, KIF1B, CHGA, NF1, SDHC, TH, TP53, DBH, EGLN1, COMT, DDC, MAOA, MAOB

Score 0.1 to 0.3 (15):
DMBT1 CCND1 FH DLST ADM CALCA SARDH EPAS1 NGF POMC PRKAR1A SDHA SORD SST SDS

Score below 0.1, mostly text-mined (310):
CRYGD, SDHAF2, VEGFA, PNMT, CDKN1B, HIF1A, MEN1, SMUG1, IGF2, MYC, NPY, BCL2, SCARB1, CDKN2A, CRH, HSP90AA1, IL6, STMN1, MDH2, NTRK1, SSTR2, TERT, PMPCA, ADCYAP1, APP,
DRD2, EPO, FLT1, MTOR, HRAS, HTC2, KIT, MT1A, PENK, PIK3CA, PIK3CB, PIK3CD, PIK3CG, REN, SLC6A2, SNCA, SCG2, UTS2, RASSF1, EGLN3, PARP1, AGT, AGTR2, BRAF, CASP3,
CHGB, CPE, EGF, EPOR, FGFR1, UTS2R, GSK3B, HSPA4, IDH2, IFI27, IGF1, IGF1R, MKI67, PSMD9, PTPRF, SYP, TERC, TNF, UCP1, VIPR1, PRDM2, BAP1, GALR2, PHOX2B, ZNRD2,
DCTN6, FGF21, SETD2, TMED7, GAL, ADIPOR1, GHRL, MIB1, EGLN2, TICAM2, MIR183, MIR210, TMED7-TICAM2, RAB4B-EGLN2, H3P23, H3P10, ACACA, ACO1, ACTB, ACVR1, ACVR1B, ADCYAP1R1, AGRP, AGTR1, AKT1,
APC, BIRC5, APRT, ASCL1, ATRX, BDNF, BMP7, CA9, CASP8, CAT, SERPINH1, CBS, MS4A1, CDC42, CDH1, CDKN2C, CGA, CGB3, COL11A2, CRP, CS, MAPK14, ACE, EDN1, EDNRA,
EDNRB, EGFR, EMP3, ENPEP, EPHA3, ERBB2, ERV3-1, ESRRA, ETS1, FGFR3, FOXM1, FN1, G6PD, GAP43, GATA3, GATA4, GCG, GCGR, GHRHR, GLP1R, GNAS, GNRH1, NR3C1, GUSB, HCRTR1,
HIC1, HPR, HTR4, IDH1, IFNG, IGFBP1, IGFBP2, IL1A, IL5, INSR, IRF3, ISL1, KCNJ5, KDR, KRT6B, KRT17, L1CAM, LEP, LEPR, LGALS3, MFAP1, MGMT, MITF, MLH1, MMP9,
MOS, MSH2, MYCL, NFE2L2, NOTCH1, NRTN, NTS, GPR143, PCDHGC3, PCSK2, PDC, PDGFRB, SLC26A4, PDYN, ABCB1, SLC25A3, PKD2, PLAGL1, PMCH, POU4F1, PPARG, MAPK3, MAPK8, PTEN, PTH,
PTGS2, RAB6A, RAC1, RASA1, RBP3, REG1A, RPS6KB1, RPS6KB2, S100A12, SCTR, CCL7, CX3CL1, CXCL12, SIM2, SLC6A3, SLC18A2, SMPD1, SNAI1, SNAP25, SRC, SSTR1, SSTR5, STAR, SYT1, ELOB,
ELOA, HNF1B, TGFA, TGM2, TIMP2, TIMP3, TRPC6, TTR, TWIST1, TXN, VBP1, VIP, VIPR2, KMT2D, GPR68, CUL4A, CUL2, CBX4, PDE8B, NCOA1, PDE5A, ARTN, AIP, CLDN10, DIRAS3,
ARHGEF1, ADIPOQ, RGS6, BMS1, DGCR2, HDAC6, ABCB6, DNM1L, PTPRU, FARP1, RNF41, CALCRL, MPZL2, RAMP2, CIB1, GIPC1, HPSE, FNDC3A, QPCT, RWDD3, CD274, PDE11A, ANGPTL4, MZB1, HSD17B7,
GDE1, KRT20, MEG3, MAML3, CTNNBL1, RETN, SDHAF3, ACKR3, SLC17A6, DHRS11, ADIPOR2, TET1, RASSF5, CGB5, CGB8, UCN3, TDRD9, CNTN4, FSIP1, HYLS1, H19, HSD17B13, SOX2-OT, ZACN, MALAT1,
MIR15A, MIR22, MIR96, MIR374A, POTEF, MIR765, CDKN2B-AS1, MIR541, MIR1225, PGR-AS1

UMLS: C0031511
